GO term: retinal rod cell development
Species: Gallus gallus
Database: Gene Ontology annotations
Description: Development of a rod cell, one of the sensory cells in the eye that reacts to the presence of light. Rod cells contain the photopigment rhodopsin or porphyropsin and are responsible for vision in dim light.
Identifier: GO:0046548
Parent terms: is a eye photoreceptor cell development; part of retinal rod cell differentiation
Aspect: biological process
Evidence codes: IEA electronic annotation

Genes annotated directly (2):
- RORB (RAR related orphan receptor B): involved in, IEA
- SAMD7 (sterile alpha motif domain containing 7): involved in, IEA
